Organism: Homo sapiens
Source: Probes & Drugs

Targets (7):
- GABBR1 (gamma-aminobutyric acid type B receptor subunit 1): antagonist; biochemical pActivity 5.3
- GABBR2 (gamma-aminobutyric acid type B receptor subunit 2): antagonist; biochemical pActivity 5.3
- KCTD12 (potassium channel tetramerization domain containing 12): antagonist; biochemical pActivity 5.3
- KCTD16 (potassium channel tetramerization domain containing 16): antagonist; biochemical pActivity 5.3
- KCTD8 (potassium channel tetramerization domain containing 8): antagonist; biochemical pActivity 5.3
- KMT2A (lysine methyltransferase 2A): biochemical pActivity 4.4
- MEN1 (menin 1): biochemical pActivity 4.4

Compound: CGP 46381
